Organism: Homo sapiens
Source: Harmonizome dataset PFOCR Pathway Figure Associations 2024
Set type: pathway
Association: protein-pathway associations extracted from figures in published literature
Measurement: association by literature curation

Genes (23):
- BIRC2 (baculoviral IAP repeat containing 2)
- C1QBP (complement C1q binding protein)
- C1S (complement C1s)
- CCNB1 (cyclin B1)
- CREB1 (cAMP responsive element binding protein 1)
- DCK (deoxycytidine kinase)
- ESR2 (estrogen receptor 2)
- FES (FES proto-oncogene, tyrosine kinase)
- GALK1 (galactokinase 1)
- GFER (growth factor, augmenter of liver regeneration)
- INS (insulin)
- JAG1 (jagged canonical Notch ligand 1)
- MCM2 (minichromosome maintenance complex component 2)
- MED28 (mediator complex subunit 28)
- MYLK (myosin light chain kinase)
- PC (pyruvate carboxylase)
- PELP1 (proline, glutamate and leucine rich protein 1)
- PNMT (phenylethanolamine N-methyltransferase)
- PRC1 (protein regulator of cytokinesis 1)
- SLC12A3 (solute carrier family 12 member 3)
- SLC4A1 (solute carrier family 4 member 1 (Diego blood group))
- TOPBP1 (DNA topoisomerase II binding protein 1)
- VIL1 (villin 1)

Gene list: PMC2882520__F3
Disease associations in the hypothalamus (genes regulated at p<0.001; fold change > ±1.5) (Pathway Figure Optical Character Recognition, )
Study: PMC2882520
Link: https://pfocr.wikipathways.org/figures/PMC2882520__F3.html
